negative regulation of neutrophil migration
Homo sapiens, Gene Ontology annotations

Any process that stops, prevents or reduces the frequency, rate or extent of neutrophil migration.

Identifier: GO:1902623
Synonyms: down regulation of neutrophil migration; down-regulation of neutrophil migration; downregulation of neutrophil migration
Parent terms: is a negative regulation of leukocyte migration; is a regulation of neutrophil migration
Regulates: negatively regulates neutrophil migration
Child terms with annotated genes: negative regulation of neutrophil chemotaxis (5)
Aspect: biological process
Evidence codes: ISS sequence or structural similarity

Genes annotated directly (1):
- SLAMF8 (SLAM family member 8): acts upstream of or within, ISS

Further genes annotated to more specific terms (5):
DPP4, C5AR2, SLIT2, TNFAIP6, MIR223
